# patterned macular dystrophy 3

Organism: Xenopus laevis
Source: Alliance of Genome Resources disease annotations
Evidence codes: IEA electronic annotation

A patterned macular dystrophy characterized by a 'dry desert land' pattern of the fundus, involving the posterior pole initially and progressing from the temporal fovea to the periphery of the retina developing in the fourth or fifth decade of life that has material basis in heterozygous mutation in the MAPKAPK3 gene on chromosome 3p21.

Associated genes (2):
- mapkapk3.L (MAPK activated protein kinase 3 L homeolog): implicated via orthology, IEA based on MAPKAPK3 (Hsa)
- mapkapk3.S (MAPK activated protein kinase 3 S homeolog): implicated via orthology, IEA based on MAPKAPK3 (Hsa)

Identifier: DOID:0060865
Synonyms: MAPKAPK3-RELATED CONDITION; MARTINIQUE CRINKLED RETINAL PIGMENT EPITHELIOPATHY; MDPT3
Parent terms: is a patterned macular dystrophy
